# Congenital small ears

Organism: Homo sapiens
Source: Enrichr library DisGeNET
Set type: genes associated with a disease
Resource: https://www.disgenet.org

Genes (72):
- ABHD5 (abhydrolase domain containing 5, lysophosphatidic acid acyltransferase)
- AGA (aspartylglucosaminidase)
- AMER1 (APC membrane recruitment protein 1)
- ATR (ATR checkpoint kinase)
- ATRX (ATRX chromatin remodeler)
- B3GAT3 (beta-1,3-glucuronyltransferase 3)
- BMP5 (bone morphogenetic protein 5)
- CDC45 (cell division cycle 45)
- CDC6 (cell division cycle 6)
- CDT1 (chromatin licensing and DNA replication factor 1)
- CHST3 (carbohydrate sulfotransferase 3)
- CRPPA (CDP-L-ribitol pyrophosphorylase A)
- DACT1 (dishevelled binding antagonist of beta catenin 1)
- DCHS1 (dachsous cadherin-related 1)
- DHODH (dihydroorotate dehydrogenase (quinone))
- EFTUD2 (elongation factor Tu GTP binding domain containing 2)
- EVC (EvC ciliary complex subunit 1)
- EVC2 (EvC ciliary complex subunit 2)
- EYA1 (EYA transcriptional coactivator and phosphatase 1)
- FAT4 (FAT atypical cadherin 4)
- FGF3 (fibroblast growth factor 3)
- FGFR2 (fibroblast growth factor receptor 2)
- FGFR3 (fibroblast growth factor receptor 3)
- FKRP (fukutin related protein)
- FKTN (fukutin)
- GATA1 (GATA binding protein 1)
- GBA1 (glucosylceramidase beta 1)
- GLI3 (GLI family zinc finger 3)
- GSC (goosecoid homeobox)
- HDAC8 (histone deacetylase 8)
- HMX1 (H6 family homeobox 1)
- HNRNPK (heterogeneous nuclear ribonucleoprotein K)
- HOXA1 (homeobox A1)
- HOXA2 (homeobox A2)
- KCTD1 (potassium channel tetramerization domain containing 1)
- LARGE1 (LARGE xylosyl- and glucuronyltransferase 1)
- LAS1L (LAS1 like ribosome biogenesis factor)
- LETM1 (leucine zipper and EF-hand containing transmembrane protein 1)
- LMBRD1 (LMBR1 domain containing 1)
- MAPRE2 (microtubule associated protein RP/EB family member 2)
- MBD5 (methyl-CpG binding domain protein 5)
- MSX2 (msh homeobox 2)
- NELFA (negative elongation factor complex member A)
- NIN (ninein)
- NSD2 (nuclear receptor binding SET domain protein 2)
- ORC1 (origin recognition complex subunit 1)
- ORC4 (origin recognition complex subunit 4)
- ORC6 (origin recognition complex subunit 6)
- PAM16 (presequence translocase associated motor 16)
- PCNT (pericentrin)
- PLEC (plectin)
- POC1A (POC1 centriolar protein A)
- POLR1A (RNA polymerase I subunit A)
- POLR1C (RNA polymerase I and III subunit C)
- POLR1D (RNA polymerase I and III subunit D)
- POMT1 (protein O-mannosyltransferase 1)
- POMT2 (protein O-mannosyltransferase 2)
- RBM10 (RNA binding motif protein 10)
- RNU4ATAC (RNA, U4atac small nuclear)
- RPS28 (ribosomal protein S28)
- RSPRY1 (ring finger and SPRY domain containing 1)
- SALL1 (spalt like transcription factor 1)
- SF3B4 (splicing factor 3b subunit 4)
- SKIC3 (SKI3 subunit of superkiller complex)
- SMAD4 (SMAD family member 4)
- TCOF1 (treacle ribosome biogenesis factor 1)
- TFAP2A (transcription factor AP-2 alpha)
- TP63 (tumor protein p63)
- TSR2 (TSR2 ribosome maturation factor)
- TWIST1 (twist family bHLH transcription factor 1)
- TWIST2 (twist family bHLH transcription factor 2)
- WNT3 (Wnt family member 3)
